Organism: Homo sapiens
Source: Enrichr library Azimuth Cell Types 2021
Set type: marker genes of a cell type
Resource: https://azimuth.hubmapconsortium.org/

Genes (10):
CLDN5, ENG, ESM1, GNG11, MMP1, PECAM1, PLVAP, RGCC, SERPINE1, STC1

Gene list: Endothelial CL0000115
